Organism: Homo sapiens
Source: Enrichr library Rummagene kinases
Set type: gene sets mined from supplementary tables of open-access papers
Resource: https://rummagene.com/

Genes (22):
- CCDC57 (coiled-coil domain containing 57)
- CD7 (CD7 molecule)
- CSNK1D (casein kinase 1 delta)
- CYBC1 (cytochrome b-245 chaperone 1)
- FN3K (fructosamine 3 kinase)
- FN3KRP (fructosamine 3 kinase related protein)
- FOXK2 (forkhead box K2)
- HEXD (hexosaminidase D)
- METRNL (meteorin like, glial cell differentiation regulator)
- NARF (nuclear prelamin A recognition factor)
- OGFOD3 (2-oxoglutarate and iron dependent oxygenase domain containing 3)
- QTGAL (queuosine-tRNA galactosyltransferase)
- RAB40A (RAB40A, member RAS oncogene family)
- RAB40AL (RAB40A like)
- RAB40B (RAB40B, member RAS oncogene family)
- SECTM1 (secreted and transmembrane 1)
- SLC16A3 (solute carrier family 16 member 3)
- TBCD (tubulin folding cofactor D)
- TEX19 (testis expressed 19)
- UTS2R (urotensin 2 receptor)
- WDR45B (WD repeat domain 45B)
- ZNF750 (zinc finger protein 750)

Gene set: PMC5189935-pmed.1002201.s013.xlsx-HR-HER2- Amplification-17Q25 3 ERBB2
Study: PMC5189935
